Compound: BENZONATATE
Species: Homo sapiens
Database: Probes & Drugs

Targets (6):
- ADRA2B (adrenoceptor alpha 2B): biochemical pActivity 5.05
- OPRD1 (opioid receptor delta 1): biochemical pActivity 4.89
- CYP3A4 (cytochrome P450 family 3 subfamily A member 4): biochemical pActivity 5.2
- ABCB11 (ATP binding cassette subfamily B member 11): biochemical pActivity 4.58
- SCN5A (sodium voltage-gated channel alpha subunit 5): antagonist; cellular pActivity 5.8
- AMPC: biochemical pActivity 5.05
